GO term: phosphotransferase activity, phosphate group as acceptor
Species: Danio rerio
Database: Gene Ontology annotations
Description: Catalysis of the transfer of a phosphorus-containing group from one compound (donor) to a phosphate group (acceptor).
Identifier: GO:0016776
Parent terms: is a transferase activity, transferring phosphorus-containing groups
Child terms with annotated genes: inositol hexakisphosphate kinase activity (7); diphosphoinositol pentakisphosphate kinase activity (3); nucleoside diphosphate kinase activity (14); nucleoside triphosphate adenylate kinase activity (1); deoxynucleoside phosphate kinase activity, ATP as phosphate donor (4); nucleoside monophosphate kinase activity (12)
Aspect: molecular function
Evidence codes: IEA electronic annotation

Genes annotated directly (3):
- ak2 (adenylate kinase 2): enables, IEA
- ak3 (adenylate kinase 3): enables, IEA
- cmpk1 (cytidine/uridine monophosphate kinase 1): enables, IEA

Further genes annotated to more specific terms (25):
- ppip5k1a (diphosphoinositol pentakisphosphate kinase 1a)
- ak7a (adenylate kinase 7a)
- ak1 (adenylate kinase 1)
- itpkcb (inositol-trisphosphate 3-kinase Cb)
- ak6 (adenylate kinase 6)
- guk1a (guanylate kinase 1a)
- taf9 (TAF9 RNA polymerase II, TATA box binding protein (TBP)-associated factor)
- ppip5k1b (diphosphoinositol pentakisphosphate kinase 1b)
- nme9 (NME/NM23 family member 9)
- nme2a (NME/NM23 nucleoside diphosphate kinase 2a)
- itpkb (inositol-trisphosphate 3-kinase B)
- ak8 (adenylate kinase 8)
- nme7 (NME/NM23 family member 7)
- ak7b (adenylate kinase 7b)
- ppip5k2 (diphosphoinositol pentakisphosphate kinase 2)
- nme2b.1 (NME/NM23 nucleoside diphosphate kinase 2b, tandem duplicate 1)
- itpka (inositol-trisphosphate 3-kinase A)
- cmpk2 (cytidine/uridine monophosphate kinase 2)
- nme3 (NME/NM23 nucleoside diphosphate kinase 3)
- nme6 (NME/NM23 nucleoside diphosphate kinase 6)
- dtymk (deoxythymidylate kinase (thymidylate kinase))
- ip6k1 (inositol hexakisphosphate kinase 1)
- nme4 (NME/NM23 nucleoside diphosphate kinase 4)
- ak5 (adenylate kinase 5)
- ak9 (adenylate kinase 9)
